Organism: Gallus gallus
Source: Gene Ontology annotations
Aspect: molecular function
Evidence codes: IBA biological aspect of ancestor; IEA electronic annotation

Genes annotated directly (1):
- HMCES (5-hydroxymethylcytosine binding, ES cell specific): enables, IBA; IEA

GO term: DNA-(abasic site) binding
Binding to a DNA site that has neither a purine nor a pyrimidine base. Apurinic sites can form spontaneously or when DNA glycosylase removes a damaged base.
Identifier: GO:0140431
Synonyms: DNA AP site binding; DNA-(apurinic site/apyrimidinic site) binding
Parent terms: is a damaged DNA binding
